Gene set: cellenriched
Species: Homo sapiens
Database: Harmonizome dataset GeneRIF Biological Term Annotations
Set type: biological term
Association: gene-biological term associations from literature-supported statements describing functions of genes
Measurement: association by literature curation

Genes (8):
- IRF4 (interferon regulatory factor 4)
- LMO2 (LIM domain only 2)
- MIR125B1 (microRNA 125b-1)
- MIR223 (microRNA 223)
- NOTCH4 (notch receptor 4)
- NRAS (NRAS proto-oncogene, GTPase)
- PRDM1 (PR/SET domain 1)
- TNFSF14 (TNF superfamily member 14)
